GO term: stress response to copper ion
Species: Saccharomyces cerevisiae S288C
Database: Gene Ontology annotations
Description: Any process that results in a change in state or activity of a cell or an organism (in terms of movement, secretion, enzyme production, gene expression, etc.) as a result of a disturbance in organismal or cellular homeostasis caused by a copper ion stimulus.
Identifier: GO:1990169
Synonyms: response to copper ion stress
Parent terms: is a response to copper ion; is a stress response to metal ion
Child terms with annotated genes: detoxification of copper ion (3)
Aspect: biological process
Evidence codes: IMP mutant phenotype

Genes annotated directly (1):
- CUP2 (Cup2p): involved in, IMP PMID:29604179

Further genes annotated to more specific terms (3):
- CUP1-1 (metallothionein CUP1-1)
- CUP1-2 (metallothionein CUP1-2)
- PCA1 (cation-transporting P-type ATPase PCA1)
